# intralaminar nuclei

Organism: Mus musculus (genes given as human orthologs)
Source: Harmonizome dataset Allen Brain Atlas Adult Mouse Brain Tissue Gene Expression Profiles
Set type: tissue
Association: gene-tissue associations by differential expression of gene across tissues
Measurement: gene expression by in situ hybridization

High expression (712):
IRF8, PLGRKT, UROS, TMEM258, RBMS1, GABRB2, MRGBP, EML1, IRAG1, IL15RA, RAMP3, XYLT2, LEF1, MGST3, ORC2, MB21D2, TBC1D25, ZSCAN5B, ZDHHC11, RNF220, GDF11, AMOTL1, SCAI, KCNC2, OLR1,
TLCD4, GPR12, LYPD8, NDUFA10, IFNB1, ADARB1, EXTL3, GSS, GKN2, PRKCD, SLC35E2B, SECISBP2L, ARSJ, SYT9, CLMN, ORC4, PDCD1, PDP1, PSTPIP1, TIMM23, CEND1, IGF1R, B4GALT5, ADARB2, SCN2B,
ATF4, RORA, MEGF9, FAM110B, PLEKHG1, PPP2R5D, CCDC136, NSMF, APBB2, NTNG1, MYO5A, CHRNA4, SMAD1, GBA2, GRM1, SNAPC5, GABRA4, AOC3, SUN2, FABP1, LRTM2, PTPN4, GDPD5, LYPD6, CACNA1C,
PCP4, TMEM131, SLC25A37, ARL14EP, TTC19, BOD1L1, SERPINA10, SLITRK3, RGS16, ESYT2, CRYBG1, ANAPC7, PLCB4, SYNJ2, PARD6A, ZMAT4, TMPRSS3, HEXIM1, PCDHA5, HS6ST1, PTPN3, RHBDD3, KLHL11, PLPP4, SAMD5,
ATP10A, OC90, ATP2A2, LHFPL6, AFAP1, CRYBB3, KCNJ12, OR14J1, IRS2, UNKL, ARL3, CYP46A1, GPAT2, SLC24A2, SHISAL1, ERO1B, MGST2, CWH43, SPTLC2, OGG1, NOPCHAP1, ARSA, ABHD12B, BOK, TAF1,
KDM3B, TAFA4, EHBP1, BLTP3B, TEKTL1, NANOS3, FRYL, FHDC1, ZDHHC22, EPHA8, GJC1, ANKRD34C, SH3D19, MYO1B, PEAK1, RAB4A, TLN2, PPP4R4, TSPAN14, C16orf96, SPON1, PRKG2, ADGRA1, PCCB, MYO5C,
NIN, TIAM1, MIEF2, GTSF1, MCCC2, AVPI1, IAH1, LRRTM1, DDAH1, DHX35, ELMO1, C1orf174, CDYL, TIPARP, NR3C1, OSBPL5, SOCS6, PAQR8, GADL1, IQCE, ST6GALNAC1, SAYSD1, TRMT61A, TECTA, TMEM163,
PRC1, LENG9, RAB37, TP63, PAX1, RTTN, GABBR2, VANGL1, CNNM1, OXSR1, IFT57, RAB3C, GGT7, SHC3, RASL11A, CHST11, MST1, RCSD1, OR6N1, IYD, SPATA33, ZFAT, PALM2AKAP2, GLIPR2, CNTN4,
MCU, OR4E2, TAS2R13, RASGEF1B, AKR1E2, HUS1B, PKMYT1, ALDH3B1, SLFN12L, HRH3, CORO2A, RIT1, TENT4B, GPR4, NEIL2, EML3, MRPL51, SASH1, RIMS3, AGFG1, MEX3C, FAM20C, SDK2, CREG1, CACNA1G,
RBFOX1, CHST6, OGFRL1, CNKSR3, C11orf87, SLC23A2, SLITRK6, DEPDC5, RRAD, MRPS28, TBC1D2B, CTNND1, CES5A, ARHGAP28, CACNA1B, DIO1, DRD3, IL5, GRID2IP, NDOR1, GARRE1, ALPI, SEPTIN10, ADAMTS15, PRKCH,
DLC1, BCCIP, KRT75, SCUBE2, YBEY, POLR1E, DIXDC1, STRBP, SNX29, NR1D1, FN3K, ADAMTS17, LSM6, NME6, NRIP3, GTF2IRD1, FGF16, FAM185A, WNT4, LOC100129520, MARCO, ZCCHC3, FLNB, PCNP, ZSWIM2,
ZAP70, SCARF1, FAM89A, ADGRF5, ATG4B, ACAD11, ENAH, MEOX2, RAB11A, OR8D4, SFMBT1, LTB4R, FRAS1, RHOBTB3, TYK2, GABRD, PAXX, NT5DC3, CTRC, SYT7, TRIM17, C1QTNF6, CDKL1, AKAP10, LMNTD2,
CACNG5, LAMP2, USP15, TMEM150A, RHOU, TOGARAM2, BMERB1, ENDOU, ADAMTS19, PXMP4, POU5F2, ACVR2B, MARCHF10, GALNT17, CHEK2, IER3, RABEPK, PPP2R2D, OR4C3, CYP2R1, OSBPL3, CHST2, MS4A7, GPR107, SRXN1,
SPOCK3, CCDC134, INPP5A, OPN3, CENPK, KCNJ9, ZNF217, NEB, SLC24A3, GLOD5, APOLD1, RNF6, ZBTB38, CXCL6, ASAP2, SLC41A2, FSCN1, C1orf159, LCN8, COL6A6, ATXN7L2, HLF, CORO1B, MAP3K9, SLC29A1,
SIAH1, GCDH, DDHD1, ARHGEF2, TRPM6, GBE1, ARL5C, DLGAP4, SUB1, RGS8, CBX4, CHRNB2, MIF4GD, ACSL3, KCNQ3, PIGY, TAGAP, TTLL7, TEX38, ZNF385B, TCF7L2, PHKA2, MGAT5, MRGPRD, LRRN2,
ALX4, NEK1, ZNF804A, ZCRB1, RNF145, DCLK2, TLK2, CLVS1, GALNT9, FBXO9, DNAAF19, SACK1C, FAM228B, NKAPD1, STARD6, CTNNB1, RELL1, CDKL5, THOC7, CAPN10, CGAS, WRAP73, NSMCE2, HR, L1CAM,
SLC17A6, PPP2CB, SLC7A13, CCM2, C8orf76, PRDM6, DNAJC6, ZNF467, RAP1GAP, AGER, PDZD8, RHOB, KCNA4, SERBP1, PARP1, ADGRF1, HOXA2, RAD23A, RORB, CLCF1, BICDL1, SETD7, SPTAN1, DUS4L, PPARD,
MLF2, ZNF658, INPP5D, ZNF579, MOSPD2, CHML, KRT5, ASPSCR1, HIP1R, CLPX, CKB, PMVK, TXNRD1, GFRA4, CEMIP2, ATP5F1D, ASF1A, RGS7, IL9R, APOL6, BMAL1, HTT, SCAND1, WNK2, GPC1,
RASSF3, ENTREP1, F2R, LONP1, GEMIN7, ANXA6, RCAN2, CCK, TANC1, HMMR, SLC36A2, CDAN1, SLCO1B3, C11orf52, INPP4B, RNF112, IL1RAP, CRELD1, LRRC7, RHOC, MOB1A, ADAM15, ZNF423, LOXL3, GSTO2,
PROM2, DYNC2I1, MECP2, ADPGK, BORCS8, RBPJL, NFATC1, CCDC116, UBE2E3, ARL8A, NHERF1, BATF, ZKSCAN5, C6orf163, HDX, SHANK3, SPOCK1, PEPD, REV1, CPLX1, FOXM1, SERGEF, HERC2, TTC5, KLK10,
TRIT1, DDX41, COASY, ABCA3, NEURL2, VCF1, MEDAG, EVA1B, HDAC9, GRK3, GNB3, REEP2, PROX1, APOM, CCDC81, PPP1CB, PHLPP1, NUDT15, TRPM5, TRIM39, TSPAN33, KITLG, ARHGAP44, STUM, ZNF18,
LCN12, ZCCHC7, PRKDC, FRMPD4, TMEM167B, CLMB, SVOPL, THPO, ATP11C, UTP14C, SEC14L4, NUP85, DGKI, TEKT5, ZFAND6, ADGRG2, RIPPLY2, RIMS2, RBBP9, ERC1, NDUFA7, PSMA1, VSIG8, FZD10, ZNF296,
ORAI3, MICAL2, PRSS37, DAGLA, C14orf93, FPGS, RAD50, DPY19L2, GPR153, ARID5B, UCHL1, EPHA1, IFI35, EPHA2, STOX2, MRPS7, CADM4, ACTRT2, SHPRH, COL5A3, ADAM11, NANS, AKAP13, PIAS2, FNDC4,
PTPN23, MGAT5B, MATCAP1, DHX33, FAR2, SPSB3, TMEM41A, SLC12A8, RCC2, DSCC1, C2CD2, WDR91, NECAB3, POLB, ZNF707, ATP1B1, ZNF605, KIF1A, RBM48, RGP1, FES, EPO, ATRX, KREMEN2, TM9SF3,
GOT2, MICAL3, ADRB1, CERS4, SMAD2, TSGA13, NR2C1, PREP, TADA3, IL12A, RBM27, MSL1, OR9Q1, BSN, WWTR1, CLDN22, NMNAT2, MED17, RNF141, MYO3B, LSS, STAG3, HMCES, CTNNBIP1, FAM221B,
CSNK2A2, OCIAD2, ANGPTL2, LIN37, GIP, TRPC3, C1QL4, CDK5R1, NUDT1, PEX16, CDNF, FADS6, EFNA4, OPLAH, NADK2, SYTL3, HOMER2, TIMMDC1, NHLH2, SNX25, SORBS1, CPSF3, CD44, PTPN7, LMCD1,
CIMAP2, OAZ3, MRPL9, KLF6, RRP9, C8G, ASB9, IGSF9B, RGS4, PHACTR4, FGF17, MAP3K21, TSEN34, TMEM127, SHISA9, REEP1, LTN1, XRRA1, ZC2HC1B, PHTF2, MPHOSPH9, ARID5A, AGRN, NDUFS4, OPN4,
RTN4RL1, NRN1L, AEN, SLC6A17, OXR1, EPN3, MAN1A2, NCF4, CYRIA, ADAMTS1, CPNE7, TNC, MLYCD, IL1B, SPESP1, SULT1C2, WNT5B, SPATA21, DUSP19, MYLK4, HAGH, P2RX4, TMPRSS15, CD8B, RETREG1,
NANOS2, SEZ6L, PARP2, EDN3, DDX21, MANBA, PHACTR2, MRPL49, RGS7BP, CHCHD3, SPTSSB, OBSCN

Low expression (464):
TRDN, OR2T8, GMDS, SLC5A11, INHBC, PARM1, RPS19, FAIM, CNR1, EPB41L1, IZUMO1R, GRXCR2, RELN, ASPHD2, CCDC39, SDR16C5, GPR85, ZFYVE26, MTHFD2, CYGB, COL6A1, SRGAP3, SCRG1, SLC51B, ATP13A3,
CPA1, SSBP2, GAD1, LRRC1, SLC26A8, BEST2, PTBP3, NGEF, STAC2, RBBP8, LAIR1, PENK, SERPINI1, CBLC, NLRP3, CYB561A3, BUB1, TRIQK, CCDC171, GCNT2, SLC32A1, TMED6, MUC6, TMPRSS6, FAM90A1,
GOLGA7B, GAD2, RGS10, RAPGEF4, ZMIZ1, PKP3, ZG16, TRPC7, PMCH, MARCHF1, C1QTNF3, CNOT4, ERP29, VANGL2, TLE3, SCG3, MAN1A1, SLC31A2, FOSL2, KCNC4, DTNBP1, MCEMP1, DGKD, ARHGAP33, SGPP1,
PFKFB3, NAT2, RPS12, RASSF8, BRD8, RADIL, TGM6, RAB43, LAMP5, CRIPTO, LAMTOR1, TMEM109, LMO2, CRHR1, SFRP1, SCGB3A1, B4GALT6, PPIL1, GMPPB, GPR171, BCAS2, HPS4, RPS7, APOC2, SOAT2,
AP1G2, PAX9, AFDN, PP2D1, MLC1, ARNT2, CEP192, SOCS5, ATP8A1, GORASP1, HPCAL1, OSR1, PRSS12, ITFG1, SIPA1L1, COQ4, SLA, REX1BD, ERBB4, KCNIP1, KIFC1, KRT7, NEGR1, BPIFA3, RABL3,
GMFB, XIRP1, PDE1C, PHACTR1, MAPRE1, CCL22, SOX14, DOK5, SAMD4A, MAP4K1, STX1B, C12orf43, NELFE, GOLPH3L, STX19, IGFBP6, LRRC8E, ACTR3, CHST15, DPAGT1, RBMX2, GCK, IL2RB, ERCC6L, CLDND1,
BIK, DEPDC1B, IDS, SYN3, IDO1, CHMP2A, RYR2, FGF19, SLC68A1, SLC16A8, FXYD6, NFXL1, CCL2, DCAF4, MIDEAS, NFE2L2, DSC3, PSMD12, LXN, ZBTB39, TMTC1, ACKR1, GABRA6, JAK1, OXA1L,
TRIR, PRKACB, CUL7, USP51, SORL1, ERAP1, TAP2, NUDT22, BHLHE23, TCIM, NUFIP1, TADA2A, LSM2, SEMA3A, ACAT2, NEURL1, MZB1, KIT, MAP2K1, SLC22A13, ATP6V0A4, IQSEC3, NSMCE1, TAS2R40, FRZB,
DGKB, SSH2, TAS2R7, NRAP, DHRS7, KCNV2, HCN1, GASK1B, FIGNL1, WASHC1, RETN, PDIA3, TRPC5, CYP39A1, ADGRA3, IFNA4, SPEF2, FCER1A, MTSS2, BCL2L10, LIFR, MAML3, STK3, PDZRN3, DNAJB13,
GLDN, PHYHIPL, PABPN1L, GTF2A2, GFRA2, CLEC1B, CDKN2C, PKIG, EML5, CLU, CCDC126, CSK, DNASE2, FASLG, CASP8, SLC27A2, TMCC3, CTSK, VARS2, USB1, DKKL1, RPS20, MCOLN3, ADGRL2, ALCAM,
MCRIP2, SLC9B1, CCDC178, ARL5B, GALNT15, TRPV1, MARCHF4, GAB2, MYOZ1, MS4A3, SLC9A3, GMIP, UBASH3B, IRGM, DLG1, FBN1, TBC1D1, PRMT2, AGPAT4, NEU2, CYP24A1, GRPR, CROCC, MMP21, PPP1R3B,
STXBP5L, TMEM234, ARFIP1, RFTN1, ARL5A, GNPDA2, PID1, GLG1, WSCD2, YBX2, GUCY1A1, SBDS, PSD, CDKL4, ATP2B4, PAGR1, PPP1R7, UBR1, DLG2, SNRNP200, NAA60, PABPC4, SLC6A1, HSPB2, EIF4ENIF1,
SEPTIN14, ART4, SLC19A2, TLE4, PDGFD, SLC16A10, MPP2, PRSS22, SH3RF3, ELL3, LNPEP, TBC1D8B, PPM1D, OPHN1, GEN1, SLC35F1, SLC52A2, TAAR6, OR11L1, PSENEN, CYB5B, ORMDL3, SHBG, HPCA, VAMP4,
TRAPPC2L, C1orf21, SNX17, DNAJB12, ENPP2, VGLL4, ACOT4, COIL, ESM1, TICAM2, TMEM267, FUNDC1, ONECUT2, OCLN, NDN, TAX1BP1, GOLT1A, VPS26B, IPMK, LPAR5, C12orf42, ZNF438, C5AR1, APLP1, CACNA1E,
SPNS2, A4GNT, FUCA2, MEST, IL1RAPL2, PCSK1N, POLD2, DCAF17, MCTP1, CD96, RCAN1, ANXA4, CRTAC1, USP25, LRPAP1, PIF1, BCR, GSE1, TRIB3, PGRMC2, SPHKAP, SSPOP, RWDD2B, LMNB2, MEX3A,
OPN1SW, ME2, TRMT9B, DDX6, TFRC, CRH, COL6A2, SDF2, GNG11, FAM76B, DLX1, CHRNA7, SLC9A6, CADM1, FOXO4, GNPTAB, MKRN1, MED9, ATL2, TMEM185B, SLC33A1, BSCL2, EMP2, BTRC, TMEM131L,
ISY1-RAB43, DNER, OPRD1, INTS7, C1GALT1, C1orf162, GSTM4, MCM3AP, RPP25, WDHD1, PSAPL1, ELMOD1, CLIP4, ITPKC, TSC1, TMEM248, MBOAT7, GPM6A, NETO1, MSRB2, SYT12, TIMM8B, STOM, RALGDS, KCNE2,
SSBP3, TOPORS, CACYBP, PCSK1, GPC6, MATCAP2, PKN1, CYSLTR2, KCNA7, TRERF1, CACNA1H, VAT1L, HOXD8, ILF2, SLC67A2, FGF1, ZSWIM3, COL7A1, NCAM2, FAM124B, ACTC1, GNPNAT1, POLR2B, CD200R1, PARD3,
NUP155, SLC5A3, PDE11A, CDH17, PRMT9, TMEM91, ARHGEF39, LIAS, RHBDD1, PLD3, CDKN2B, ABI2, SNX27, TNPO1
